Proteolysis general: cysteine: other
Caenorhabditis elegans, WormCat

Genes (10):
ulp-5, clpr-2, cpr-5, clpr-4, R09F10.1, R07E3.1, C49A9.4, csp-3, C17C3.2, C17C3.13
